corticotrophin-releasing factor receptor activity
Homo sapiens, Gene Ontology annotations

Combining with the corticotrophin-releasing factor family of ligands, including the urocortins, to initiate a change in cell activity.

Identifier: GO:0015056
Parent terms: is a G protein-coupled receptor activity
Aspect: molecular function
Evidence codes: IBA biological aspect of ancestor; IDA direct assay; IEA electronic annotation; TAS traceable author statement

Genes annotated directly (2):
- CRHR1 (corticotropin releasing hormone receptor 1): enables, TAS PMID:10598591; IDA PMID:18292205; IDA PMID:20966082; IDA PMID:24290358; 4 more
- CRHR2 (corticotropin releasing hormone receptor 2): enables, IDA PMID:20966082; IDA (has input GNAS; part of adenylate cyclase-activating G protein-coupled receptor signaling pathway) PMID:32004470; IDA (has input GNAS; part of adenylate cyclase-activating G protein-coupled receptor signaling pathway) PMID:36335102; TAS PMID:9717834; 2 more
